Organism: Homo sapiens
Source: Enrichr library GO Biological Process 2026
Set type: genes annotated to a Gene Ontology biological process
Resource: http://www.geneontology.org/

Genes (32):
ARHGEF18, BSN, CGNL1, COLQ, DLG1, DLG2, DLG3, DLG4, DSP, FERMT2, HEG1, HEPACAM, HSPG2, JAK1, JAM3, KIF3A, MARVELD3, MPP4, NECTIN1, NLGN1, NLGN2, NPHS1, NRXN1, PAK2, PCLO,
RELN, SHANK1, STAU1, STAU2, TJP1, TJP2, TJP3

Gene list: Protein Localization to Cell Junction (GO:1902414)
